Organism: Mus musculus
Source: miEAA, miRTarBase mature

microRNAs (34):
mmu-miR-466p-3p mmu-miR-693-5p mmu-miR-466l-5p mmu-miR-466n-3p mmu-miR-466e-5p mmu-miR-466m-3p mmu-miR-511-3p mmu-miR-466i-5p mmu-miR-1198-5p mmu-miR-494-3p mmu-miR-132-3p mmu-miR-466c-3p mmu-miR-212-3p mmu-miR-467g mmu-miR-466a-5p mmu-miR-466b-3p mmu-miR-669f-3p mmu-miR-297b-3p mmu-miR-466p-5p mmu-miR-466k mmu-miR-1192 mmu-miR-1912-3p mmu-miR-1b-5p mmu-miR-669m-3p mmu-miR-1187
mmu-miR-466d-5p mmu-miR-466a-3p mmu-miR-335-5p mmu-miR-466d-3p mmu-miR-466e-3p mmu-miR-664-3p mmu-miR-495-3p mmu-miR-466o-3p mmu-miR-742-3p

microRNA set: Ado
